microRNA set: UGCCCAC
Species: Mus musculus
Database: miEAA, miRBase Seed family mature

microRNAs (1):
- mmu-miR-6393
